Organism: Mus musculus
Source: Gene Ontology annotations
Aspect: cellular component
Evidence codes: IBA biological aspect of ancestor; IC inferred by curator; IDA direct assay; IEA electronic annotation; IPI physical interaction; ISO sequence orthology; ISS sequence or structural similarity; TAS traceable author statement

Genes annotated directly (23):
- Jarid2 (jumonji and AT-rich interaction domain containing 2): part of, IDA PMID:19010785
- Dpy30: part of, ISS; IEA; ISO; ISO PMID:17500065
- Men1 (multiple endocrine neoplasia 1): part of, IEA; ISO PMID:14992727; ISO PMID:17500065
- Hcfc1 (host cell factor C1): part of, IBA
- Zfp335 (zinc finger protein 335): colocalizes with, IDA PMID:23178126; IEA; ISO
- Kmt2c: part of, ISO PMID:17500065
- Rbbp5: part of, ISO; IEA; ISO PMID:17500065
- Paxip1 (PAX interacting (with transcription-activation domain) protein 1): part of, IDA PMID:17500065; IEA; ISO
- Kmt2a: part of, IEA; ISS; IBA; ISO
- Ncoa6 (nuclear receptor coactivator 6): part of, ISO PMID:17500065
- Kdm6a (lysine (K)-specific demethylase 6A): part of, IDA PMID:23028370; ISO PMID:17500065
- Kmt2b: part of, IEA; IBA; ISO PMID:17500065
- Prdm4 (PR domain containing 4): part of, IPI with Prmt5 PMID:23048031
- Nsd1 (nuclear receptor-binding SET-domain protein 1): part of, IC PMID:12805229
- Wdr5 (WD repeat domain 5): part of, ISS; IEA; ISO; ISO PMID:17500065
- Prmt5 (protein arginine N-methyltransferase 5): part of, IDA PMID:23048031; IEA; ISO
- Prdm8 (PR domain containing 8): part of, IC PMID:19646955
- Hcfc2 (host cell factor C2): part of, IBA
- Cbx5 (chromobox 5): part of, IDA PMID:12242305
- Ash2l: part of, TAS PMID:22723415; ISO; ISS; ISO PMID:17500065
- Setd1a (SET domain containing 1A): part of, TAS PMID:22723415; ISO; ISO PMID:17500065
- Pagr1a (PAXIP1 associated glutamate rich protein 1A): part of, IDA PMID:22949634; ISO PMID:17500065
- Hdac9: part of, IDA PMID:12242305

Genes annotated directly: part of, IEA; ISO (8):
- Cxxc1 (CXXC finger protein 1)
- Hemk2
- Kdm1a (lysine (K)-specific demethylase 1A)
- Kmt2d
- Rcor1 (REST corepressor 1)
- Setd1b (SET domain containing 1B)
- Trmt112
- Wdr82 (WD repeat domain containing 82)

Further genes annotated to more specific terms (46):
- Kdm6b (KDM1 lysine (K)-specific demethylase 6B)
- Prpf31 (pre-mRNA processing factor 31)
- Ezh1 (enhancer of zeste 1 polycomb repressive complex 2 subunit)
- 9630013A20Rik (RIKEN cDNA 9630013A20 gene)
- Las1l (LAS1-like (S. cerevisiae))
- Bod1 (biorientation of chromosomes in cell division 1)
- Bacc1 (BPTF associated chromatin complex component 1)
- Mcrs1 (microspherule protein 1)
- Ruvbl1 (RuvB-like AAA ATPase 1)
- Ruvbl2 (RuvB-like AAA ATPase 2)
- Taf1 (TATA-box binding protein associated factor 1)
- Aebp2 (AE binding protein 2)
- Taf7 (TATA-box binding protein associated factor 7)
- Max (Max protein)
- E2f6 (E2F transcription factor 6)
- Pelp1 (proline, glutamic acid and leucine rich protein 1)
- Uty (ubiquitously transcribed tetratricopeptide repeat containing, Y-linked)
- Dnmt3l
- Tex10 (testis expressed gene 10)
- Mtf2 (metal response element binding transcription factor 2)
- Trim37 (tripartite motif-containing 37)
- Ezh2 (enhancer of zeste 2 polycomb repressive complex 2 subunit)
- Taf6 (TATA-box binding protein associated factor 6)
- Kansl1 (KAT8 regulatory NSL complex subunit 1)
- Senp3 (SUMO/sentrin specific peptidase 3)
- Bod1l (biorientation of chromosomes in cell division 1-like)
- Chaer1 (cardiac hypertrophy associated epigenetic regulator 1)
- Dydc1 (DPY30 domain containing 1)
- Epop (elongin BC and polycomb repressive complex 2 associated protein)
- Mga (MAX gene associated)
- Phf19 (PHD finger protein 19)
- Rbbp4 (retinoblastoma binding protein 4, chromatin remodeling factor)
- Taf4 (TATA-box binding protein associated factor 4)
- Suz12 (SUZ12 polycomb repressive complex 2 subunit)
- Ino80c (INO80 complex subunit C)
- Taf9 (TATA-box binding protein associated factor 9)
- Rbbp7 (retinoblastoma binding protein 7, chromatin remodeling factor)
- Phf20 (PHD finger protein 20)
- Sirt1 (sirtuin 1)
- Kat8 (K(lysine) acetyltransferase 8)
- Dydc2 (DPY30 domain containing 2)
- Eed (embryonic ectoderm development)
- Rnf2 (ring finger protein 2)
- Hdac2
- Phf1 (PHD finger protein 1)
- Chd8 (chromodomain helicase DNA binding protein 8)

GO term: histone methyltransferase complex
A multimeric complex that is able to catalyze the addition of methyl groups to histone proteins.
Identifier: GO:0035097
Parent terms: is a methyltransferase complex; is a nuclear protein-containing complex; part of nucleoplasm
Child terms with annotated genes: ESC/E(Z) complex (18); MLL1/2 complex (32); MLL3/4 complex (12); Set1C/COMPASS complex (14)
